microretrognathia
Homo sapiens, Harmonizome dataset HPO Gene-Disease Associations

A form of developmental hypoplasia of the mandible in which the mandible is mislocalised posteriorly. (Human Phenotype Ontology, HP_0000308)

Link: http://compbio.charite.de/hpoweb/showterm?id=HP:0000308
Set type: phenotype
Association: gene-phenotype associations by mapping disease genes to disease phenotypes
Measurement: association by data aggregation

Genes (12):
B3GAT3, CANT1, CHST14, EIF4A3, KIF7, NAA10, OCLN, OFD1, ORC6, PAX1, SLC35A3, TMEM70
